Organism: Homo sapiens
Source: TISSUES (Jensen lab), knowledge channel; confidence from 1 to 5
Aspect: BrendaTissueOBO

Genes annotated directly: confidence 4, UniProtKB-RC (1718):
SSPN, GPR137B, UCKL1, IKZF3, CEP43, IL13, ZNF25, ZNF33B, CEP76, RAPGEF1, CD19, CFL1, PSMA3, ZFP37, LPAR6, MEGF6, PRMT7, CYP7B1, HMGN2, NR2F2, MYO9B, CARMIL3, BMF, WAS, FERMT3,
ARHGAP45, PDRG1, PLVAP, MS4A6A, TXNRD1, STAMBP, CALCOCO1, RBBP6, SDK1, ZFTRAF1, APBB1IP, CD1E, KLHL6, LY9, AXIN2, LAPTM5, STK40, MYNN, CCP110, CHAF1B, SLAMF1, CCAR1, ATG2B, DMTN, C10orf105,
TMCO6, MYLK4, CLEC7A, RSL1D1, ERLIN1, COIL, IL21R, ARHGAP9, TSC22D3, KLRG1, SLC1A5, HPN, KIR2DL3, ESF1, CD79B, LSM3, IKZF1, ACSM6, IL38, SYNE2, HNRNPD, PNPLA7, C12orf57, NSMCE3, H3C7,
DOLK, GPN3, NOMO2, SLBP, ADAT2, SLC7A5, MAN2C1, TPI1, WDFY4, ACAD9, DLG3, RALY, LGALS1, CSRNP3, CDC50A, LILRB1, CCHCR1, PPIL2, CYYR1, ZNF26, TRAPPC6B, PGM2, RPS17, CKAP2L, CD8B,
SEC31A, SLC38A11, STRADA, IPO5, SLIRP, NKIRAS2, FYTTD1, RABGGTA, COP1, KIR2DL1, ABCA7, SLC38A10, PLA2G2A, BIN1, SIRT7, HSD17B4, CCL22, RWDD3, SELL, SULT1E1, ZSCAN18, FN1, TEN1, ACAD11, TSPAN7,
CXCL12, NDRG3, ZNF18, FLCN, FNDC1, BMI1, BUB3, DNASE1L2, RPL36, WHAMM, MAP2K6, ANO9, TRAF1, DOT1L, MRPS15, TYROBP, CCL14, MOV10, MICALL2, CTSV, LY75, AHNAK, CAPN2, APAF1, ALDH5A1,
BAG1, GPR183, ZNF180, ZMAT5, TLR10, LARP4B, PDCD4, USP47, RALGPS2, SAMHD1, SP3, NEMF, 61E3.4.4-001, FUNDC2, SIGLEC7, SEC24C, FBP1, PPP1R12A, TRAM1, SEPTIN10, PIDD1, KLHL4, PRELID1, CDC20, H0YN99_HUMAN,
BCORL1, SRSF9, NLK, CTR9, ZFP62, LIPC, NUMA1, PITRM1, FAM156A, RCC2, C3orf38, GLG1, E2F8, SHROOM3, TRIM56, GPSM1, SDCCAG8, ITGA2B, RPS24, IMPDH1, PLEKHG5, LIN9, DDIT4L, TMSB10, GPR18,
TNFRSF10C, VIM, MRPS16, PLXDC2, ANKRD46, NUCKS1, USP4, PLEK, C1QA, CEP192, FBF1, PSME3, CHUK, S1PR5, FLI1, MAGOH, CPSF6, PREP, IL37, NCOA6, TYR, UBTD2, ITIH1, KIR3DL1, RFXANK,
SF3A1, CRNKL1, PRKAR1A, RHOT2, AKNA, PFKM, SMIM8, IFNA21, RRN3, FKBP4, FRMD1, ALDH16A1, FGD5, RNPS1, ITGB2, RPL27, TRAIP, NFAM1, EXOG, LRRFIP2, BIK, EEF1AKMT2, FCRL5, IRF3, PDE9A,
RASAL3, MELK, CPLX3, GAB3, CD1A, LSP1, SPSB2, CD80, ICMT, TNFAIP6, LRRC41, ARMC5, MAP4K5, PCDH18, CD83, PLA2G7, HELZ2, TRIM28, CNST, DIS3, TNFRSF17, H3C1, FBXO8, ZNF30, CAVIN2,
NRBF2, SLA2, TRIM68, GAS6, ILF3, RUFY4, H3C3, CTSK, U2AF1, COL6A6, STK10, ADGRG5, B3GNT7, PLEKHG3, GGT7, THEMIS, RPL4, IL33R, CD2BP2, LETM1, MACROD2, LTF, MMD, ZAP70, SERPINA9,
SPARCL1, DNASE1L3, MYBL2, HAUS4, ATR, LEF1, FAT1, RLIM, RPE, ATG2A, TRAF3, ODF2L, CCL15-CCL14, XPNPEP1, LRRC25, KIF2C, MTREX, PGGHG, STARD3, SMPD4, IFNA17, MACROD1, BCL2L11, GPR107, MS4A4A,
AKIP1, UGDH, FOXM1, CYREN, SLC16A10, APOBEC3D, PDS5B, DEFA1B, TNFRSF11A, ZNF587, IL23R, PTGES3, RNF213, EIF5B, IDS, METRNL, JADE2, CHKB, FANCC, PPP1R8, BBS12, SNAPC5, CHST4, NGFR, CALCOCO2,
MS4A7, SLAMF8, SMOC2, PSIP1, IFT74, CCNY, ZKSCAN2, ZSCAN30, METTL21A, TRPV2, CROCC, CHEK2, IL23A, RBM14, IRF2, ANKRD27, ZBP1, TMEM138, ALDH6A1, IFI16, MCM10, IL17RA, MRPL14, ICOSLG, ACIN1,
NPIPB3, RAPH1, ARHGEF5, TBK1, CYP2U1, SF3B2, B4DKV0_HUMAN, ATP5MF, BBS9, DRP2, CHD2, RNF207, ZNF16, LYSMD4, ESYT2, MRAS, DDR2, NLRC5, IWS1, UBE2F, NUDT2, VIPR2, SPC24, KIAA0586, CASP10,
SH2D2A, PLPP6, H2BC10, ADAM28, SPINK8, CCT3, ATP5MG, CFLAR, TNFSF12, PCSK5, MICAL1, EDEM1, ANXA11, DNTTIP1, SAFB2, S1PR4, ADA, LPA, RFXAP, ACTC1, EEF1D, MSL2, CCNA1, SCAI, WDR1,
ZSCAN20, COL16A1, PDCD7, GDPD2, KCNA3, DAAM1, H1-5, TRA2B, POLR1B, POLE, TADA2A, TLX1, RPS20, TMEM150C, CASP4, CACFD1, WIPF1, GP1BB, IL13RA1, TBX6, CCL18, FCSK, SDCBP, MIGA2, GANC,
SLC35A2, CCT4, STARD9, KIR3DX1, EGR3, TTYH3, PSME3IP1, COG4, B2M, CD99L2, ELMOD3, CCNG1, RAB8B, ZNF44, ZFYVE19, UBR4, SHANK3, RIPK3, HIRIP3, ZMIZ2, ADA2, ADGRA2, TANK, GSTT1, SLC35F2,
GIMAP8, TRAF2, SLAMF6, SEC61A1, SREBF1, C1RL, C3orf52, HS3ST3A1, GALNT10, SNRNP200, GNA13, VOPP1, CKAP4, ZNF3, ZBTB18, DMAC1, PTPRCAP, BIN2, ALDH9A1, FAT4, VPS29, CCDC106, MKNK1, TSNAX, EMP3,
IMPDH2, EPB41L2, CTLA4, ABCC10, TOMM40, ALLC, NUBP1, CETP, MSTO1, ZDHHC3, PCYOX1L, ZNF589, MYO1G, YWHAQ, ADAMTS17, SIRPG, TUT4, SLC38A12, GABARAPL1, GBP2, TLR3, MPEG1, CMC4, HSPA4, SIGMAR1,
CUL9, LSM14A, LPAR3, TCOF1, UBIAD1, FUCA1, COMMD3, TIGIT, GIMAP1, CEP70, CRLF2, CHTF18, ZNF182, DGAT2, ANXA6, PPP1R3E, P2RX5, TMPO, PRDM15, EGFLAM, BTAF1, PLEC, ABCA6, ATAD3B, MVB12B,
SPMIP4, CD44, INTS10, OGFR, RPL32, HSPD1, RAD17, SYDE2, RALB, DDX52, CLEC2D, SIVA1, ANTXR2, DNTT, ARHGEF39, PTPN11, SNX20, POLL, DGCR6L, OAS1, USP14, THUMPD1, VEGFB, EVL, NFATC3,
MAP4K2, PDE7A, SIK1, SASH3, AIRE, GOLT1B, KMT2C, BIRC2, TP53INP1, LEFTY1, TRIM17, ATG16L2, GRM3, SKA1, IL4R, CHEK1, CCL15, SH3BP2, ACOT2, ZNF22, GZMK, CD163L1, DMC1, IGFBP3, PAMR1,
AHCTF1, ZNF24, ZNF75D, ARHGDIB, GJA4, PELI1, RUBCN, AMZ2, CHIT1, CXCR5, ICOS, ERG, PRF1, CSNK1D, FBXL12, CD163, PHLDB2, CCDC88B, GEMIN5, CFP, RBBP9, HAPLN3, PLK4, ARHGAP19, RCSD1,
RNPEPL1, COPS7A, RIN3, AAK1, CCL27, CD74, NOS3, TUBB3, SCAF11, PEAR1, TCF7, PAX1, LPCAT1, ST6GAL1, ATF6B, SIMC1, ADAM8, EPN1, GSAP, TP73, SLC46A2, GMPR2, FCRLA, BABAM1, PTPN7,
ARL11, SPATA13, NSFL1C, THOC1, SPOCD1, PLA2G2D, VPREB3, CCNI, LMNB2, GNG2, CASP7, RORC, BTN3A2, TCEA3, TNFRSF19, AMER1, PRXL2B, KIF4A, UBAP2L, ABI1, ESAM, COL1A1, FYB1, GLIPR1L2, CD79A,
VMP1, ARMC1, ATG10, SH3BP1, NEDD9, CLASP2, AIM2, ANP32E, ADCY4, C16orf54, CD3E, NHERF1, TREX1, IFFO2, CAMK4, ZNF675, GALT, SLC46A1, ITGAD, NR5A1, ATP5PD, DIP2A, RASSF4, PLCG2, KLRF1,
CCDC3, VAV1, MYH14, E2F3, CASP9, CEP68, JCAD, COLQ, CASP8, JUND, PTCD1, UCP2, GNGT2, NTHL1, DNAJB11, OTUD7B, GINS2, TNFRSF10B, SLC43A2, DNHD1, NPPB, PRPS1, FAAP100, PRMT2IP, GTPBP8,
MMP19, SLC37A2, NKX2-3, NECAP2, ZNF839, GPX3, ZSCAN25, ATP2A1, VASP, FAM24B, RAB37, S100A9, PTPRC, PTK2, H1-4, NFATC4, HDAC3, PRICKLE3, UBA52, BCL11B, TMC8, MUC15, PADI4, CEP135, SULT1A4,
SUDS3, PHLDB1, CCNK, CYSLTR1, NELFE, PCBP1, SMAD6, PPIG, GPRASP2, COX6B1, MADCAM1, SERPINI2, PRSS16, H2BC6, TNFRSF8, CDK5RAP2, NEDD1, ARFGAP1, MSLN, CEP350, PTP4A2, AP1M1, SMC3, MYD88, FXYD6,
PRELID3A, DEFA1, SBNO2, RAB3GAP2, STAMBPL1, DENND1A, KLF2, MSX1, PCDH15, THEMIS2, FGD2, EIF3K, BCL10, PFDN5, CHTOP, RASA2, A2M, HNRNPLL, IKBKB, ADAM19, ADPRH, SIGLEC8, RACK1, SFI1, TNFRSF18,
SLC27A3, LAG3, RC3H2, IRAK4, LARP7, MDH1, H2AC11, ADPGK, H2BC8, DENND2B, MS4A1, ZNF304, MARS1, PDLIM2, RNF41, FKBP3, ZNF19, MXD3, TRMO, TMEM184B, H3C2, ZNF32, XAB2, GPBAR1, RFX5,
FIZ1, RNF13, TAOK3, ZNF444, H3C12, RNASET2, GZMA, CEACAM8, H2BC7, EIF2B3, IL18BP, I3L1I5_HUMAN, CTSD, GNA14, CRYZL1, N4BP2, NFIL3, HSH2D, STON2, ABCB10, TMEM259, SNED1, ZNF844, KCNMB3, SERPINA1,
MAST4, PI4KA, CRKL, CMTM8, H3C6, VTCN1, ESCO2, TCF4, FCRL4, PPP1R12C, HMCES, GTF2H2, SIPA1, TBC1D23, ITGB7, LMF2, AGAP2, PLEKHG2, ITGB5, G3BP1, CEP131, LIG1, IFNLR1, SPN, WNT10A,
HNRNPU, MPHOSPH9, ZNF7, SIGLEC15, FBXO3, FAM156B, NXF1, IL12RB2, ITPR1, CCR2, CXCR4, DGLUCY, RPS7, FLT3, APOC3, ALKBH7, TNFSF14, ADGRE1, ZNF224, OSBPL5, CEP290, ZNF551, BPIFB6, MIEF2, VMAC,
NFATC1, ERLIN2, OSM, CASP5, KLRK1, DERL2, DNAH6, TNFRSF13B, ZNF37A, FZD5, FAM13A, NDRG4, MYH9, SSR4, RNF19B, AFF3, GTF3C5, PARP4, VTI1A, UTP18, TRIB1, ZACN, NIN, PTTG1, CHRNA10,
MPP1, MREG, DNAJC5, TPD52L2, PAPLN, CLEC6A, ZNF514, GFPT2, FGFBP2, GRB2, CTSC, THRAP3, ZC3H14, CNTRL, SLC17A8, ZNF641, MCM2, CARD16, MPZL2, USP3, CPAP, TIRAP, AURKB, VPS13A, ZNF45,
SKAP2, EXOC3L1, CCR8, PXDC1, SLC25A37, C9orf78, PIGA, KAT5, PLEKHG4, LTB, SH2D1B, NIBAN1, H0Y2Z6_HUMAN, CCL3L1, TM2D3, QTRT2, FLT3LG, FAM110B, ZNF28, RNF31, POP5, PRELP, DENND1C, IL10, AGTR1,
BOC, MT-CYB, CLEC17A, NSD2, PLCG1, AGTPBP1, FCHO1, CCDC86, IRAG2, SSNA1, BLOC1S5, IL17RC, FYCO1, RO60, ITM2A, THAP6, NBEAL2, CORO1A, TNFSF11, SULT1C2, LAT, PPARD, ACTR3, PIK3AP1, STAG2,
ZNF382, NAP1L2, APC, TAF1C, PGRMC1, CCL3, SIRT6, CEP57, SLMAP, KRT71, TRMT2B, UBE2L6, PTPRF, SEMA3G, CAMK2N2, CRYGS, IFIH1, CD53, RGS1, MAP2K1, CD59, ZNF527, ARHGDIA, SEMA4D, TMLHE,
CD99, RPL7, OSBPL11, CDK7, NCR2, H7BYR5_HUMAN, MECP2, PARP15, JPT1, CRACR2B, TFDP2, PRKCSH, RIPOR2, DCAF7, RPL11, NFKB2, CEP63, PTMA, PHF6, CEP78, PARPBP, XAF1, TNFRSF10D, RBM17, PIP4P1,
PFDN1, MAPK7, FRK, UNC13D, CCNL2, ZNF598, ZNF23, LAS1L, CXCL6, PPFIBP2, AP1S2, SP2, PLEKHO1, RPL38, LPXN, SRP68, SULT1A3, CTNS, PTPRA, RPS11, TNFRSF14, DLGAP5, UBE2J1, ZNF135, SGCA,
ZNF789, GBP4, FYRD1, H2AC15, PIGO, DEFA3, SLC11A1, SNTB1, CD82, YWHAB, JAML, GATA3, TBX10, AGPAT4, SPIDR, S100A4, IRF4, REM1, ZFY, EMP2, FPGS, GZMM, MOB3C, MYL4, DHX35,
AKIRIN1, SLC49A3, GLRX, CRTC3, HGD, DOK4, MKKS, ORC3, TMUB1, PLEKHM1, PLCH2, ZZZ3, ZDHHC4, USHBP1, UBE2D2, ADRA1A, PAX5, TM9SF1, DOCK7, TSC1, NLRC4, HSP90AA1, KCNJ5, LEMD2, THNSL2,
FCMR, H2AC13, DOCK8, DYSF, H3C8, PLSCR4, F2RL2, TCAF2, METTL5, CASP3, ZSWIM4, SCML4, NUP210, ZFYVE28, RPLP2, HAUS2, RAP2A, NPHP3, APIP, TOP2B, IGF2R, CFAP298, RPS21, PLA2G2F, B4DLE8_HUMAN,
PSME1, DGKA, CD5L, ASCC2, CNGA1, H3C10, HNRNPA1, MAP3K11, H3BPM9_HUMAN, TMEM40, MSANTD4, SRRM1, NSD3, NUDT9, AASDHPPT, MLLT6, SORL1, PPM1K, INMT, HBA2, IMPA1, ZNF521, EXOSC10, HMGA1, MTX2,
FOXN1, DENND6A, COL8A2, SOX6, MEF2B, URB1, ZNF831, DNTTIP2, MAX, TMC6, GRAP2, DNAJC17, PLAAT4, KLHL21, SEPTIN1, SIGLEC1, H2AC17, HBB, H3C11, BCL2A1, SLF2, SMC2, SF1, MYBPC1, FXR1,
NXT2, ZNF615, RELB, KNDC1, CDCA7, MAP3K2, SIGLEC10, SLC35E2B, ZNF17, DNAH1, LRCH3, CNDP2, MAP3K8, NFKBIA, FCRL6, TMEM63B, CD68, WASHC2A, SH3KBP1, WEE2, ASCC3, ZDHHC18, LOXL2, ALKBH3, ARHGAP1,
OXA1L, PAPSS1, CD2, CLEC2A, PTEN, KCNK17, THUMPD2, KBTBD8, RASGRP1, IFNA5, PCNX2, TPGS1, EIF4A3, HLA-DRB1, TXNDC5, NSL1, GPN1, TNS3, FMNL1, RPP14, HCLS1, ACTN4, RSF1, IFT80, SZT2,
ALPK1, CA1, GGPS1, KMT5A, CNR2, FRZB, SP110, IL1R1, ABHD17A, OFD1, CEP164, HUS1, BTRC, YIF1A, TLE5, PRORP, CAP1, RAG2, GSTM4, TFAM, IFIT5, CD47, DUT, PPM1M, CHST15,
REV1, RB1CC1, ATAD2, VDAC1, KTN1, C1orf159, RHBDF2, DRD5, ZNF823, FASTK, CDH16, CASP6, GLMP, NEK2, TLR4, PRRC1, GYPC, SNRNP27, DUSP22, CHD3, KCNJ11, HELB, VSIR, FCAMR, FOXK2,
FKBP11, EHBP1L1, STIM1, CHRNA3, RMDN1, GAREM2, MATR3, CD27, FLVCR1, EIF5A, ANGPTL4, TCFL5, H1-2, RBM14-RBM4, NDUFA2, CDX2, ANKRD36C, RPL37A, DAPP1, TNFSF13B, HSD17B12, KHDRBS2, SAP25, ITGAE, SCAF1,
PERP, TMEM91, HCK, FYN, CHAT, RIC1, H2AC20, RBM38, IGFALS, RAN, ZNF788P, CUX1, CYB5R5, RAD52, CCNF, IFT81, NR1D2, LCK, HAL, PLAC8, RAC1, JARID2, ALMS1, EDRF1, FAF2,
MZB1, CMC2, ATXN7, SG223_HUMAN, SMAD2, LILRB2, COPB1, HDAC1, CRYBG3, CMTM4, CASP2, TMEM107, FCRL1, CEP72, PKN1, MED15, ZNF160, FAM162A, GSTK1, HMCN2, MYO7B, DHX40, ATF2, EIF3M, CCR4,
AFAP1L1, INPP5K, BLK, APOBEC3F, MRTFB, TESPA1, NUDCD1, ZNF12, BRAT1, SAMSN1, SASS6, KCNAB1, SLC35H1, PYCR3, ZC3H18, WDR81, PARVG, LGALS9, L3MBTL2, ABCB9, CFD, TRIM34, MIB2, MAPK8IP3, ADPRM,
PNPO, HNRNPC, HBA1, APCDD1, YY1AP1, GINS4, OPRL1, RAB11FIP1, STRIP1, ADORA2A, STAG1, SBF1, MBTPS1, PTCRA, BEX2, LAMTOR3, TNFSF13, CGAS, CHRNA1, SWSAP1, OXR1, CPSF2, SYK, POU2AF1, SLC9A9,
SYNE4, SYNE1, NHEJ1, CISD1, CCL19, H3C4, MPHOSPH6, FDCSP, CD300A, AIF1, SLFN11, PHB2, MTO1, GZMB, LY86, GPR132, FANCA, ARL5A, ENTREP1, MTIF3, SDHAF3, SYTL2, BRD8, CCL21, NLRP6,
INPP5J, PTPN2, PBK, ZFYVE27, ENY2, OSTC, CELF6, ZNF563, CSF1, SIT1, APOL6, IGLL1, SRPRA, BANK1, PPY, MAU2, PDPK1, ZNF14, BUD31, HDGF, FHOD1, PCID2, CD14, EED, MRPS25,
EME2, SPIB, LAMC3, TMEM60, SRSF5, SPINK1, FCRL3, KANK2, KLHL5, ZNF366, CHD8, CCL3L3, NR0B2, RPL10, BLOC1S6, DOCK2, TIPE2, TAGAP, ARL6IP5, DNALI1, HMMR, HERC6, LUZP1, STK16, FANCD2,
FCRL2, HBZ, CCND3, IL4I1, VPS13B, CDIP1, IL17A, SOX7, RPS6KA3, CD4, CDNF, POU2F1, RBL2, ABCA13, CDKN2D, ZNF620, VCPKMT, ALKBH5, RPL24, TCEA1, EHMT1, IRAK3, PM20D1, AP4M1, RABIF,
CCM2, DENND4C, SMARCC2, CD52, CD226, RASGRP2, DEFB103A, TBX5, KIR2DL4, ETV7, CNPY3, KLRG2, DHX38, LSM1, ZNF710, TRIM21, LDHB, NOX5, CD72, MAN2B1, DCST2, PLP2, RAB6A, P2RY13, HSPBP1,
QTRT1, CD96, CCNO, PTTG1IP, FKBP5, KCNN4, SLC19A1, PARD6A, ILF2, PSMB7, MAEA, YIF1B, DOCK6, AKAP5, CAPZA1, POLK, PON1, LTBP3, USB1, KGD4, IL7R, KICS2, PMEL, DRG2, HELQ,
CDIPT, SLC2A6, SCIMP, CCNG2, RSL24D1, EXOC2, CIZ1, CD244, HP1BP3, CD5, STAB2, SNX29, CNOT12, TP53RK, GET4, HCAR1, PIK3R5, ZKSCAN1, DPP9, BMP5, CCRL2, NAP1L1, ARHGEF40, PKN2, RAB29,
NLRP1, DKFZP666M039.1-201, ITK, A8K854_HUMAN, ARGLU1, RBP5, H2BC4, SH3RF3, H1-3, CCL4, TNFRSF25, XPR1, ZNF140, PQBP1, NAA16, NKX2-5, ZNF503, KDM2A, CD164, PDCL3, MR1, ZNF713, VPS26C, GLA, CR2,
HMGN1, ACP5, FAS, RELT, NADSYN1, HAS1, DEDD, NEK9, PDIK1L, ZNF708, H2AC16, TPP2, CD22, CD28, GPA33, SLAMF7, ZNF175, UMODL1, ZNF614, FNBP1, UVSSA, TSC2, ARHGAP30, MTCP1, EDC4,
CLDN19, ENAH, FCGR2B, EOGT, CARF, TPD52, CXCL16, SLC17A9, SAMD9L, ACOT8, DSTYK, TRUB1, POLQ, LCP1, SORT1, NAIP, UNC93A, EXOC3, ARHGAP24, NDFIP2, RNF111, TGOLN2, KRT19, MAL, PDE12,
BRD7, PEF1, AMOTL1, MYO1F, OLFML3, STAM, ENO1, RALGAPA1, NRTN, FOLR1, FLNA, E9PJC4_HUMAN, RBM25, DEFB103B, RND3, CXCR3, RBM6, EFHD1, IRF7, DDX43, MTERF2, DEF6, DGCR6, OR56B1, BCLAF1,
TRAF5, ZNF43, CCL25, GLRX3, PNN, B4DQ47_HUMAN, NFKBID, AP2B1, IL18R1, TNPO1, SLC12A7, CRYAA, MPHOSPH8, ANXA9, PPP1R16A, RYR3, CEBPG, KLRC2

Term: lymphoid tissue
Tissue that is particularly rich in lymphocytes (and accessory cells such as macrophages and reticular cells), particularly the lymph nodes, spleen, thymus, Peyer's patches, pharyngeal tonsils, adenoids, and (in birds) the Bursa of Fabricius.
Identifier: BTO:0000753
Parent terms: part of hematopoietic system; part of immune system
Child terms with annotated genes: lymph node (232); lymphoid cell (474); spleen (708); thymus (444); tonsil (39)
